Noc2p-Noc3p complex
Canis lupus familiaris, Gene Ontology annotations

A heterodimer associated with 66S preribosomes; predominantly nucleoplasmic, but also locates to the nucleolus; involved in ribosomal large subunit biogenesis.

Identifier: GO:0030691
Parent terms: is a Noc complex; part of preribosome, large subunit precursor
Aspect: cellular component
Evidence codes: IBA biological aspect of ancestor; IEA electronic annotation

Genes annotated directly (1):
- NOC2L (NOC2 like nucleolar associated transcriptional repressor): part of, IBA; IEA
